phosphatidylinositol phosphate binding
Homo sapiens, Harmonizome dataset GO Molecular Function Annotations 2023

Interacting selectively and non-covalently with phosphatidylinositol phosphate. (Gene Ontology, GO_1901981)

Link: http://amigo.geneontology.org/amigo/term/GO:1901981
Set type: molecular function
Association: gene-molecular function associations from curated gene annotations
Measurement: association by literature curation

Genes (110):
ADAP1, ADAP2, AKT1, ANKFY1, ANXA8, ARAP1, ARAP2, ARAP3, ARFIP1, ARFIP2, ARHGAP9, ATG2A, ATG2B, BBS5, BTK, CLVS1, CLVS2, COMMD1, CYTH3, DAB2IP, DAPP1, DENND1A, DENND1B, DENND1C, FCHSD2,
FERMT2, FUNDC2, GAB2, GAP43, GBF1, GOLPH3, GOLPH3L, GSDMA, GSDMB, GSDMC, GSDMD, HIP1, HIP1R, IQGAP1, IQGAP2, JPH2, KCNH1, KIF16B, LANCL2, LAPTM4B, MAPKAP1, MAPT, MYO10, MYO1B, MYO1G,
NCF4, NLRP3, OBSCN, OGT, OSBP, OSBPL5, OSBPL8, PARD3, PHLDA3, PIRT, PLA2G4A, PLA2G4E, PLCZ1, PLEKHA3, PLEKHA4, PLEKHA5, PLEKHA8P1, PLEKHB2, PLEKHF1, PLEKHN1, RACGAP1, RAG2, RCSD1, RLBP1, RNF34,
RPH3A, RUBCN, RUBCNL, RUFY4, SAP30L, SESTD1, SH3PXD2B, SNX10, SNX11, SNX12, SNX13, SNX20, SNX21, SNX22, SNX24, SNX27, SNX3, SNX4, TECPR1, TOM1, TTPA, TTPAL, VEPH1, VPS13B, WASHC2A,
WASHC2C, WDR45, WDR45B, WIPI1, WIPI2, ZFYVE1, ZFYVE16, ZFYVE19, ZFYVE26, ZFYVE28
